microRNA set: axon terminus
Species: Mus musculus
Database: miEAA, miRPathDB GO Cellular component mature

microRNAs (1):
mmu-miR-3964
